Organism: Homo sapiens
Source: HumanCyc, ConsensusPathDB

Genes (1):
ADK

Pathway: adenine and adenosine salvage II
